GO term: negative regulation of Ras protein signal transduction
Species: Saccharomyces cerevisiae S288C
Database: Gene Ontology annotations
Description: Any process that stops, prevents, or reduces the frequency, rate or extent of Ras protein signal transduction.
Identifier: GO:0046580
Synonyms: down regulation of Ras protein signal transduction; down-regulation of Ras protein signal transduction; downregulation of Ras protein signal transduction
Parent terms: is a regulation of Ras protein signal transduction; is a negative regulation of small GTPase mediated signal transduction
Regulates: negatively regulates Ras protein signal transduction
Aspect: biological process
Evidence codes: IDA direct assay; IEA electronic annotation; IGI genetic interaction; IMP mutant phenotype

Genes annotated directly (5):
- BCY1 (cAMP-dependent protein kinase regulatory subunit BCY1): involved in, IDA PMID:3037314; IMP PMID:3037314
- GPB1 (Gpb1p): involved in, IGI with GPB2 PMID:16793550
- GPB2 (Gpb2p): involved in, IGI with GPB1 PMID:16793550
- IRA1 (GTPase-activating protein IRA1): involved in, IMP PMID:15339905; IEA
- IRA2 (Ras GTPase activating protein IRA2): involved in, IMP PMID:15339905; IEA
